Organism: Candida tropicalis MYA-3404
Source: Gene Ontology annotations
Aspect: molecular function
Evidence codes: IEA electronic annotation

Genes annotated directly (1):
- ARA1: enables, IEA

GO term: D-arabinose 1-dehydrogenase [NAD(P)+] activity
Catalysis of the reaction: D-arabinose + NAD(P)+ = D-arabinono-1,4-lactone + NAD(P)H + H+.
Identifier: GO:0045290
Parent terms: is a oxidoreductase activity, acting on the CH-OH group of donors, NAD or NADP as acceptor
